aph1a
Homo sapiens, Harmonizome dataset GeneRIF Biological Term Annotations

APH1A gamma secretase subunit. This gene encodes a component of the gamma secretase complex that cleaves integral membrane proteins such as Notch receptors and beta-amyloid precursor protein. The gamma secretase complex contains this gene product, or the paralogous anterior pharynx defective 1 homolog B (APH1B), along with the presenilin, nicastrin, and presenilin enhancer-2 proteins. The precise function of this seven-transmembrane-domain protein is unknown though it is suspected of facilitating the association of nicastrin and presenilin in the gamma secretase complex as well as interacting with substrates of the gamma secretase complex prior to their proteolytic processing. Polymorphisms in a promoter region of this gene have been associated with an increased risk for developing sporadic Alzheimer's disease. Alternative splicing results in multiple protein-coding and non-protein-coding transcript variants. [provided by RefSeq, Aug 2011] (NCBI Entrez Gene Database, 51107)

Set type: biological term
Association: gene-biological term associations from literature-supported statements describing functions of genes
Measurement: association by literature curation

Genes (4):
APH1A, APH1B, PSEN1, PSEN2
